Gene set: PMC9538974-JCB 202111137 TableS3.xlsx-AD16 EX527 Up Genes GO BP-Unnamed 95
Species: Homo sapiens
Database: Enrichr library Rummagene signatures
Study: PMC9538974
Set type: gene sets mined from supplementary tables of open-access papers
Resource: https://rummagene.com/

Labelled up (20):
- MAST2 (microtubule associated serine/threonine kinase 2)
- DGKQ (diacylglycerol kinase theta)
- NTNG2 (netrin G2)
- ZFP36L2 (ZFP36 like 2 zinc finger CCCH-type)
- GAPDH (glyceraldehyde-3-phosphate dehydrogenase)
- MET (MET proto-oncogene, receptor tyrosine kinase)
- RBPJ (recombination signal binding protein for immunoglobulin kappa J region)
- AKR1B1 (aldo-keto reductase family 1 member B)
- MGAT5 (alpha-1,6-mannosylglycoprotein 6-beta-N-acetylglucosaminyltransferase)
- PKD1 (polycystin 1, transient receptor potential channel interacting)
- PCM1 (pericentriolar material 1)
- PLEKHG5 (pleckstrin homology and RhoGEF domain containing G5)
- CERS2 (ceramide synthase 2)
- TBCD (tubulin folding cofactor D)
- USO1 (USO1 vesicle transport factor)
- CYP26B1 (cytochrome P450 family 26 subfamily B member 1)
- CARMIL1 (capping protein regulator and myosin 1 linker 1)
- ABCC3 (ATP binding cassette subfamily C member 3)
- PPFIA2 (PPFI scaffold protein A2)
- PLXNA4 (plexin A4)
